BIKE
Homo sapiens, Harmonizome dataset Kinase Library Serine Threonine Kinome Atlas

BMP2 inducible kinase. This gene is the human homolog of mouse BMP-2-inducible kinase. Bone morphogenic proteins (BMPs) play a key role in skeletal development and patterning. Expression of the mouse gene is increased during BMP-2 induced differentiation and the gene product is a putative serine/threonine protein kinase containing a nuclear localization signal. Therefore, the protein encoded by this human homolog is thought to be a protein kinase with a putative regulatory role in attenuating the program of osteoblast differentiation. Two transcript variants encoding different isoforms have been found for this gene. [provided by RefSeq, Jul 2008] (NCBI Entrez Gene Database, 55589)

Set type: kinase
Association: substrate-kinase associations from high-thorughput phosphoproteomics data
Measurement: protein phosphorylation by PSPA

Genes (100):
MKI67 PDLIM5 TNK1 OSBP ATXN2L STING1 RACGAP1 PLEC FNBP4 BCAR1 CRTC2 TNNT2 CASP3 RRAS BUB1B HASPIN ZNF182 KHSRP TTN RALGAPA1 AP1M2 AP1M1 CCDC61 ATXN1 ZNF282
CFL1 RASAL2 TUBB2B ZMYND8 MIS18BP1 ARHGAP17 ZNF358 PRPF38B ZMYM3 CEACAM1 LDB3 IWS1 ZNF771 ANLN EIF2AK3 HELLS KLF13 KLF16 UNG AP2M1 ANKHD1 TVP23B ZNF574 RPL13 ARVCF
PTPN11 FBP1 ZNF629 KLF4 KLF2 ZNF787 CNOT12 TBC1D10B TP53BP1 SNTA1 ULK1 DRD1 ATRX WBP1 PSMB7 CLINT1 EHMT2 AFF4 NACA FERMT3 NDE1 PLD1 SLC4A4 RELA SPATA31H1
SYNM EXOC1 ZBTB24 MYL6 MYL1 IKZF1 IKZF3 SP1 WDR90 PKN1 ZNF324 FLNC CDAN1 NEDD4L DYNC1LI2 CCDC88B MEPCE ITPRID2 RUFY1 GTF3A DGAT1 ZNF296 CHAF1A PPP1R12A GAPDH
